Organism: Homo sapiens
Source: Harmonizome dataset HMDB Metabolites of Enzymes
Set type: metabolite
Association: protein-metabolite associations by manual literature curation
Measurement: association by literature curation

Genes (34):
APOA1, APOA4, APOA5, APOB, APOC3, APOE, CD36, CEL, CES1, CETP, CPT1A, CPT1B, CPT2, DGAT1, DGAT2, LIPA, LIPC, LIPE, LIPF, LIPG, LPL, MGLL, MOGAT1, MOGAT2, MOGAT3,
MTTP, P4HB, PLB1, PNLIP, PNLIPRP1, PNLIPRP2, PNPLA3, PNPLA4, SLC27A1

Gene list: TG(18:3(9Z,12Z,15Z)/20:0/20:4(8Z,11Z,14Z,17Z))
Link: http://www.hmdb.ca/metabolites/HMDB55178
